Glycine N-Methyltransferase Deficiency
Mus musculus, SMPDB, Enrichment Map gene sets

Identifier: SMP0000222
Note: members projected from human orthologs

Genes (15):
Bhmt Cbs Chdh Cth Dnmt1 Il4i1 Mars1 Mat2a Mat2b Msrb2 Msrb3 Mtap Mthfr Shmt1 Srm
